Relations of Homo sapiens DAPP1 in MSigDB transcription factor motif sets, through Pathway Commons

DAPP1 has its expression controlled by ELF1; ETS2; ETV7; FOXF2; GABPA; GABPB2; HSF1; IRF1; IRF7; IRF8; MAZ; STAT1; STAT2.